C1orf146 (Homo sapiens): relations recorded in curated interaction databases

C1orf146 interacts with CDSN (BioGRID) [PMID 33961781]; CST8 (BioGRID) [PMID 33961781]; LMO1 (BioGRID) [PMID 33961781]; PLBD1 (BioGRID) [PMID 33961781]; SBSN (BioGRID) [PMID 33961781]; SERPINA12 (BioGRID) [PMID 33961781]; TSC22D4 (BioGRID) [PMID 33961781].